# POU5F1 (POU class 5 homeobox 1) (part 3 of 5)

Organism: Homo sapiens
Source: TFLink, small- and large-scale evidence

Targets, continued:
ITGA6, ITGA7, ITGA8, ITGA9, ITGAD, ITGAE, ITGAL, ITGAM, ITGAV, ITGAX, ITGB1, ITGB1BP1, ITGB1BP2, ITGB2, ITGB3, ITGB3BP, ITGB4, ITGB5, ITGB6, ITGB7, ITGB8, ITIH1, ITIH2, ITIH3, ITIH4,
ITIH5, ITK, ITLN2, ITM2B, ITM2C, ITPK1, ITPKA, ITPKB, ITPKC, ITPR1, ITPR2, ITPR3, ITPRID1, ITPRID2, ITPRIP, ITPRIPL1, ITPRIPL2, ITSN1, ITSN2, IVD, IVL, IVNS1ABP, IWS1, IZUMO1, IZUMO2,
IZUMO4, JADE1, JADE2, JADE3, JAG1, JAG2, JAGN1, JAK1, JAK2, JAK3, JAKMIP1, JAKMIP2, JAM2, JAM3, JAML, JARID2, JAZF1, JCAD, JDP2, JHY, JKAMP, JMJD1C, JMJD4, JMJD6, JMJD7,
JMJD8, JMY, JOSD1, JOSD2, JPH1, JPH2, JPH3, JPH4, JPT1, JPT2, JRK, JRKL, JSRP1, JTB, JUN, JUNB, JUND, JUP, KALRN, KANK1, KANK2, KANK3, KANK4, KANSL1, KANSL1L,
KANSL2, KANSL3, KANTR, KARS1, KASH5, KAT14, KAT2A, KAT2B, KAT5, KAT6A, KAT6B, KAT7, KAT8, KATNA1, KATNAL1, KATNAL2, KATNB1, KATNBL1, KATNIP, KAZALD1, KAZN, KBTBD11, KBTBD12, KBTBD2, KBTBD3,
KBTBD4, KBTBD6, KBTBD7, KBTBD8, KCMF1, KCNA1, KCNA10, KCNA2, KCNA3, KCNA4, KCNA5, KCNA6, KCNAB1, KCNAB2, KCNAB3, KCNB1, KCNB2, KCNC1, KCNC2, KCNC3, KCNC4, KCND1, KCND2, KCND3, KCNE2,
KCNE3, KCNE5, KCNF1, KCNG1, KCNG2, KCNG3, KCNH1, KCNH2, KCNH3, KCNH4, KCNH5, KCNH6, KCNH7, KCNH8, KCNIP1, KCNIP2, KCNIP3, KCNIP4, KCNJ10, KCNJ11, KCNJ12, KCNJ14, KCNJ15, KCNJ2, KCNJ3,
KCNJ4, KCNJ5, KCNJ5-AS1, KCNJ6, KCNJ8, KCNJ9, KCNK1, KCNK10, KCNK12, KCNK13, KCNK15, KCNK18, KCNK2, KCNK3, KCNK4, KCNK5, KCNK6, KCNK9, KCNMA1, KCNMB2, KCNMB3, KCNMB4, KCNN1, KCNN2, KCNN3,
KCNN4, KCNQ1, KCNQ2, KCNQ3, KCNQ4, KCNQ5, KCNS1, KCNS2, KCNS3, KCNT1, KCNT2, KCNV1, KCNV2, KCP, KCTD1, KCTD10, KCTD11, KCTD12, KCTD13, KCTD14, KCTD15, KCTD16, KCTD17, KCTD18, KCTD19,
KCTD2, KCTD20, KCTD21, KCTD3, KCTD4, KCTD5, KCTD6, KCTD7, KCTD8, KCTD9, KDELR1, KDELR2, KDELR3, KDF1, KDM1A, KDM1B, KDM2A, KDM2B, KDM3A, KDM3B, KDM4A, KDM4B, KDM4C, KDM4D, KDM5A,
KDM5B, KDM5C, KDM6A, KDM6B, KDM7A, KDM8, KDR, KDSR, KEAP1, KEL, KGD4, KHDC1, KHDC3L, KHDC4, KHDRBS1, KHDRBS2, KHDRBS3, KHK, KHNYN, KHSRP, KIAA0040, KIAA0232, KIAA0319, KIAA0319L, KIAA0408,
KIAA0513, KIAA0586, KIAA0753, KIAA0825, KIAA0930, KIAA1143, KIAA1191, KIAA1210, KIAA1217, KIAA1328, KIAA1549, KIAA1549L, KIAA1586, KIAA1614, KIAA1671, KIAA1755, KIAA1958, KIAA2012, KIAA2013, KICS2, KIDINS220, KIF11, KIF12, KIF13A, KIF13B,
KIF14, KIF15, KIF16B, KIF17, KIF18A, KIF18B, KIF19, KIF1A, KIF1B, KIF1C, KIF20A, KIF20B, KIF21A, KIF21B, KIF22, KIF23, KIF24, KIF26A, KIF26B, KIF27, KIF2A, KIF2C, KIF3A, KIF3B, KIF3C,
KIF4A, KIF5A, KIF5B, KIF5C, KIF6, KIF7, KIF9, KIFAP3, KIFBP, KIFC1, KIFC2, KIFC3, KIN, KIR2DL4, KIRREL1, KIRREL2, KIRREL3, KISS1R, KIT, KITLG, KIZ, KL, KLC1, KLC2, KLC3,
KLC4, KLF1, KLF10, KLF11, KLF12, KLF13, KLF14, KLF15, KLF16, KLF17, KLF2, KLF3, KLF4, KLF5, KLF6, KLF7, KLF8, KLF9, KLHDC1, KLHDC10, KLHDC2, KLHDC3, KLHDC4, KLHDC7A, KLHDC7B,
KLHDC8A, KLHDC8B, KLHDC9, KLHL10, KLHL11, KLHL12, KLHL13, KLHL14, KLHL15, KLHL17, KLHL18, KLHL2, KLHL20, KLHL21, KLHL22, KLHL23, KLHL24, KLHL25, KLHL26, KLHL27, KLHL28, KLHL29, KLHL3, KLHL31, KLHL32,
KLHL33, KLHL34, KLHL35, KLHL36, KLHL4, KLHL40, KLHL41, KLHL42, KLHL5, KLHL6, KLHL7, KLHL8, KLHL9, KLK10, KLK11, KLK12, KLK13, KLK15, KLK2, KLK4, KLK5, KLK6, KLK8, KLKB1, KLLN,
KLRB1, KLRC1, KLRC4, KLRC4-KLRK1, KLRD1, KLRF2, KLRG1, KLRG2, KMO, KMT2A, KMT2B, KMT2C, KMT2D, KMT2E, KMT5A, KMT5B, KMT5C, KNCN, KNDC1, KNL1, KNOP1, KNSTRN, KNTC1, KPNA1, KPNA2,
KPNA3, KPNA4, KPNA5, KPNA6, KPNB1, KPRP, KPTN, KRABD1, KRABD2, KRABD3, KRABD4, KRABD5, KRAS, KRCC1, KREMEN1, KREMEN2, KRI1, KRIT1, KRR1, KRT10, KRT10-AS1, KRT13, KRT14, KRT15, KRT16,
KRT17, KRT18, KRT19, KRT20, KRT222, KRT23, KRT24, KRT3, KRT34, KRT35, KRT36, KRT38, KRT39, KRT4, KRT5, KRT6A, KRT6C, KRT7, KRT71, KRT72, KRT73, KRT76, KRT77, KRT78, KRT8,
KRT80, KRT81, KRT82, KRT86, KRTAP1-3, KRTAP1-5, KRTAP10-11, KRTAP10-12, KRTAP10-2, KRTAP10-5, KRTAP10-6, KRTAP10-7, KRTAP10-8, KRTAP13-1, KRTAP13-3, KRTAP16-1, KRTAP17-1, KRTAP19-6, KRTAP2-3, KRTAP2-4, KRTAP20-3, KRTAP20-4, KRTAP21-2, KRTAP22-1, KRTAP26-1,
KRTAP3-1, KRTAP3-3, KRTAP4-6, KRTAP5-10, KRTAP5-11, KRTAP5-5, KRTAP6-2, KRTAP7-1, KRTAP9-1, KRTCAP2, KRTCAP3, KRTDAP, KSR1, KSR2, KTI12, KTN1, KXD1, KY, KYAT1, KYAT3, KYNU, L1CAM, L1TD1, L2HGDH, L3HYPDH,
L3MBTL1, L3MBTL2, L3MBTL3, L3MBTL4, LACC1, LACRT, LACTB, LACTB2, LACTBL1, LAD1, LAG3, LAGE3, LALBA, LAMA1, LAMA2, LAMA3, LAMA4, LAMA5, LAMB1, LAMB2, LAMB3, LAMC1, LAMC2, LAMC3, LAMP1,
LAMP2, LAMP3, LAMP5, LAMTOR1, LAMTOR2, LAMTOR3, LAMTOR4, LAMTOR5, LANCL1, LANCL2, LAP3, LAPTM4A, LAPTM4B, LAPTM5, LARGE1, LARGE2, LARP1, LARP1B, LARP4, LARP4B, LARP6, LARP7, LARS1, LARS2, LAS1L,
LASP1, LASP1NB, LAT, LAT2, LATS1, LATS2, LAX1, LAYN, LBH, LBHD1, LBHD2, LBR, LBX1, LBX2, LCA5, LCA5L, LCAT, LCE1B, LCE1F, LCE3A, LCE3D, LCE3E, LCE4A, LCK, LCLAT1,
LCMT1, LCMT2, LCN1, LCN10, LCN12, LCN15, LCN2, LCN6, LCN8, LCNL1, LCOR, LCORL, LCP1, LCP2, LCTL, LDAF1, LDAH, LDB1, LDB2, LDHA, LDHAL6A, LDHAL6B, LDHB, LDHC, LDHD,
LDLR, LDLRAD3, LDLRAD4, LDLRAP1, LDOC1, LEF1, LEFTY1, LEKR1, LEMD1, LEMD2, LEMD3, LENG8, LEO1, LEP, LEPR, LEPROT, LEPROTL1, LETM1, LETM2, LETMD1, LEUTX, LFNG, LGALS1, LGALS12, LGALS13,
LGALS3, LGALS3BP, LGALS7, LGALS8, LGALSL, LGI1, LGI2, LGI3, LGI4, LGMN, LGR4, LGR5, LGR6, LHB, LHCGR, LHFPL1, LHFPL2, LHFPL3, LHFPL4, LHFPL5, LHFPL6, LHPP, LHX1, LHX2, LHX3,
LHX4, LHX5, LHX6, LHX8, LHX9, LIAS, LIAT1, LIF, LIFR, LIG1, LIG3, LIG4, LILRA1, LILRA5, LILRB4, LIM2, LIMA1, LIMCH1, LIMD1, LIMD2, LIME1, LIMK1, LIMK2, LIMS1, LIMS2,
LIN28A, LIN28B, LIN37, LIN52, LIN54, LIN7A, LIN7B, LIN7C, LIN9, LINC02693, LINC02898, LINC02914, LINC02961, LINC03041, LINC03042, LINGO1, LINGO4, LINS1, LIPA, LIPC, LIPE, LIPG, LIPH, LIPT1, LIPT2,
LITAF, LITAFD, LIX1, LIX1L, LKAAEAR1, LLGL1, LLGL2, LLPH, LMAN1, LMAN1L, LMAN2, LMAN2L, LMBR1, LMBR1L, LMBRD1, LMBRD2, LMCD1, LMF1, LMF2, LMLN, LMNA, LMNB1, LMNB2, LMNTD1, LMNTD2,
LMO1, LMO2, LMO3, LMO4, LMO7, LMO7DN, LMOD1, LMTK1, LMTK2, LMTK3, LMX1A, LMX1B, LNP1, LNPEP, LNPK, LNX1, LNX2, LOC100505841, LOC102724159, LOC112694756, LOC400499, LOC402624, LOC441493, LOC645967, LOC730098,
LONP1, LONP2, LONRF1, LONRF3, LOX, LOXHD1, LOXL1, LOXL2, LOXL3, LOXL4, LPAR1, LPAR2, LPAR3, LPAR4, LPAR5, LPAR6, LPCAT1, LPCAT2, LPCAT3, LPCAT4, LPGAT1, LPIN1, LPIN2, LPIN3, LPO,
LPP, LPXN, LRAT, LRATD1, LRATD2, LRBA, LRCH1, LRCH2, LRCH3, LRCH4, LRCOL1, LRFN2, LRFN3, LRFN4, LRFN5, LRG1, LRGUK, LRIF1, LRIG1, LRIG2, LRIG3, LRIT3, LRMDA, LRP1, LRP10,
LRP11, LRP12, LRP2, LRP2BP, LRP3, LRP4, LRP5, LRP5L, LRP6, LRP8, LRPAP1, LRPPRC, LRR1, LRRC1, LRRC10, LRRC10B, LRRC14, LRRC15, LRRC17, LRRC2, LRRC20, LRRC23, LRRC24, LRRC25, LRRC26,
LRRC27, LRRC28, LRRC3, LRRC31, LRRC32, LRRC34, LRRC36, LRRC37A3, LRRC37B, LRRC38, LRRC39, LRRC3B, LRRC4, LRRC40, LRRC41, LRRC42, LRRC43, LRRC45, LRRC46, LRRC47, LRRC49, LRRC4B, LRRC4C, LRRC52, LRRC55,
LRRC56, LRRC57, LRRC58, LRRC59, LRRC61, LRRC63, LRRC66, LRRC69, LRRC7, LRRC71, LRRC72, LRRC73, LRRC74B, LRRC75A, LRRC75B, LRRC8A, LRRC8B, LRRC8C, LRRC8D, LRRC8E, LRRC9, LRRCC1, LRRD1, LRRFIP1, LRRFIP2,
LRRIQ1, LRRIQ3, LRRK1, LRRK2, LRRN1, LRRN2, LRRN3, LRRTM1, LRRTM2, LRRTM3, LRRTM4, LRSAM1, LRTM2, LRTOMT, LRWD1, LSAMP, LSG1, LSM1, LSM10, LSM11, LSM14A, LSM14B, LSM2, LSM3, LSM4,
LSM5, LSM6, LSM7, LSM8, LSP1, LSR, LSS, LST1, LTA4H, LTAP1, LTB4R, LTB4R2, LTBP1, LTBP2, LTBP3, LTBP4, LTBR, LTC4S, LTF, LTK, LTN1, LTO1, LTV1, LUC7L, LUC7L2,
LUC7L3, LUM, LURAP1, LURAP1L, LUZP1, LUZP2, LUZP4, LUZP6, LVRN, LXN, LY6E, LY6G5B, LY6G5C, LY6K, LY6L, LY75, LY96, LYAR, LYG1, LYL1, LYLDT1, LYN, LYNX1, LYPD1, LYPD3,
LYPD4, LYPD5, LYPD6, LYPD6B, LYPLA1, LYPLA2, LYPLAL1, LYRM1, LYRM2, LYRM4, LYRM7, LYRM9, LYSET, LYSMD1, LYSMD2, LYSMD3, LYSMD4, LYST, LZIC, LZTFL1, LZTR1, LZTS1, LZTS2, LZTS3, M1AP,
M6PR, MAB21L1, MAB21L2, MACC1, MACF1, MACIR, MACO1, MACROD1, MACROD2, MACROH2A1, MACROH2A2, MAD1L1, MAD2L1, MAD2L1BP, MAD2L2, MADCAM1, MADD, MAEA, MAEL, MAF, MAF1, MAFA, MAFB, MAFF, MAFG,
MAFK, MAG, MAGEA4, MAGEB17, MAGEB2, MAGEB3, MAGEB6, MAGEC3, MAGED1, MAGED2, MAGEE1, MAGEE2, MAGEF1, MAGEH1, MAGEL2, MAGI1, MAGI2, MAGI3, MAGIX, MAGOH, MAGOHB, MAGT1, MAIP1, MAJIN, MAK,
MAK16, MAL, MAL2, MALL, MALRD1, MALSU1, MALT1, MAMDC2, MAMDC4, MAML1, MAML2, MAML3, MAMLD1, MAMSTR, MAN1A1, MAN1A2, MAN1B1, MAN1C1, MAN2A1, MAN2A2, MAN2B1, MAN2B2, MAN2C1, MANBA, MANBAL,
MANEA, MANEAL, MANF, MANSC1, MAOA, MAOB, MAP10, MAP1A, MAP1B, MAP1LC3A, MAP1LC3B, MAP1LC3B2, MAP1LC3C, MAP1S, MAP2, MAP2K1, MAP2K2, MAP2K3, MAP2K4, MAP2K5, MAP2K6, MAP2K7, MAP3K1, MAP3K10, MAP3K11,
MAP3K12, MAP3K13, MAP3K14, MAP3K15, MAP3K19, MAP3K2, MAP3K20, MAP3K21, MAP3K3, MAP3K4, MAP3K5, MAP3K6, MAP3K7, MAP3K7CL, MAP3K8, MAP3K9, MAP4, MAP4K1, MAP4K2, MAP4K3, MAP4K4, MAP4K5, MAP6, MAP6D1, MAP7,
MAP7D1, MAP7D2, MAP7D3, MAP9, MAPDA, MAPK1, MAPK10, MAPK11, MAPK12, MAPK13, MAPK14, MAPK15, MAPK1IP1L, MAPK3, MAPK4, MAPK6, MAPK7, MAPK8, MAPK8IP1, MAPK8IP2, MAPK8IP3, MAPK9, MAPKAP1, MAPKAPK2, MAPKAPK3,
MAPKAPK5, MAPKBP1, MAPRE1, MAPRE2, MAPRE3, MAPT, MARCHF1, MARCHF10, MARCHF11, MARCHF2, MARCHF3, MARCHF4, MARCHF5, MARCHF6, MARCHF7, MARCHF8, MARCHF9, MARCKS, MARCKSL1, MARF1, MARK1, MARK2, MARK3, MARK4, MARS1,
MARS2, MARVELD1, MARVELD2, MARVELD3, MAS1, MASP1, MASP2, MAST1, MAST2, MAST3, MAST4, MASTL, MAT2A, MAT2B, MATCAP1, MATCAP2, MATK, MATN1, MATN2, MATN3, MATN4, MATR3, MAU2, MAVS, MAX,
MAZ, MB, MB21D2, MBD1, MBD2, MBD3, MBD3L1, MBD4, MBD5, MBD6, MBIP, MBLAC1, MBLAC2, MBNL1, MBNL2, MBNL3, MBOAT1, MBOAT2, MBOAT4, MBOAT7, MBP, MBTD1, MBTPS1, MBTPS2, MC1R,
MC2R, MC3R, MC4R, MC5R, MCAM, MCAT, MCC, MCCC1, MCCC2, MCEE, MCF2L, MCF2L2, MCFD2, MCHR1, MCIDAS, MCL1, MCM10, MCM2, MCM3, MCM3AP, MCM4, MCM5, MCM6, MCM7, MCM8,
MCM9, MCMBP, MCMDC2, MCOLN1, MCOLN2, MCOLN3, MCPH1, MCRIP1, MCRIP2, MCRS1, MCTP1, MCTP2, MCTS1, MCU, MCUB, MCUR1, MDC1, MDFI, MDFIC, MDFIC2, MDGA1, MDGA2, MDH1, MDH1B, MDH2,
MDK, MDM2, MDM4, MDN1, MDP1, MDS2, ME1, ME2, ME3, MEA1, MEAF6, MEAK7, MECOM, MECP2, MECR, MED1, MED10, MED11, MED12, MED12L, MED13, MED13L, MED14, MED15, MED16,
MED17, MED18, MED19, MED20, MED21, MED22, MED23, MED24, MED25, MED26, MED27, MED28, MED29, MED30, MED31, MED4, MED6, MED8, MED9, MEDAG, MEF2A, MEF2B, MEF2C, MEF2D, MEGF10,
MEGF11, MEGF6, MEGF8, MEGF9, MEI1, MEIG1, MEIKIN, MEIOB, MEIOC, MEIOSIN, MEIS1, MEIS2, MEIS3, MELK, MELTF, MEMO1, MEN1, MEOX2, MEP1B, MEPCE, MEPE, MERTK, MESD, MESP1, MESP2,
MEST, MET, METAP1, METAP1D, METAP2, METRN, METRNL, METTL1, METTL13, METTL14, METTL15, METTL16, METTL17, METTL18, METTL21A, METTL22, METTL23, METTL24, METTL25, METTL25B, METTL26, METTL27, METTL2A, METTL2B, METTL3,
METTL4, METTL5, METTL6, METTL8, METTL9, MEX3A, MEX3B, MEX3C, MEX3D, MFAP1, MFAP2, MFAP3, MFAP3L, MFAP4, MFAP5, MFF, MFGE8, MFHAS1, MFN1, MFN2, MFNG, MFRP, MFSD1, MFSD11, MFSD12,
MFSD2A, MFSD2B, MFSD6, MFSD6L, MFSD8, MGA, MGAM, MGARP, MGAT1, MGAT2, MGAT3, MGAT4A, MGAT4B, MGAT4C, MGAT4D, MGAT5, MGAT5B, MGLL, MGME1, MGMT, MGP, MGRN1, MGST1, MGST2, MGST3,
MIA2, MIA3, MIB1, MIB2, MICAL1, MICAL2, MICAL3, MICALL1, MICALL2, MICB, MICOS10, MICOS10-NBL1, MICOS13, MICU1, MICU2, MICU3, MID1, MID1IP1, MID2, MIDEAS, MIDN, MIEF1, MIEF2, MIEN1, MIER1,
MIER2, MIER3, MIF, MIF4GD, MIGA1, MIGA2, MIIP, MILR1, MIMS1, MIMS2, MINAR1, MINDY1, MINDY2, MINDY3, MINDY4, MINDY4B, MINK1, MINPP1, MIOS, MIOX, MIP, MIPEP, MIPOL1, MIR1915HG, MIR9-1HG,
MIS12, MIS18A, MIS18BP1, MISFA, MISO1, MISP, MISP3, MITD1, MITF, MIX23, MIXL1, MKI67, MKKS, MKLN1, MKNK1, MKNK2, MKRN1, MKRN2, MKRN2OS, MKRN3, MKS1, MKX, MLANA, MLEC, MLF1,
MLF2, MLH1, MLH3, MLIP, MLKL, MLLT1, MLLT10, MLLT3, MLLT6, MLN, MLNR, MLPH, MLST8, MLX, MLXIP, MLXIPL, MLYCD, MMAA, MMAB, MMACHC, MMADHC, MMD, MMD2, MME, MMEL1,
MMGT1, MMP1, MMP10, MMP11, MMP12, MMP14, MMP15, MMP16, MMP17, MMP19, MMP2, MMP20, MMP23B, MMP24, MMP24OS, MMP25, MMP26, MMP27, MMP28, MMP9, MMRN1, MMRN2, MMS19, MMS22L, MMUT,
MN1, MNAT1, MND1, MNMIP1, MNS1, MNT, MNX1, MOAP1, MOB1A, MOB1B, MOB2, MOB3A, MOB3B, MOB3C, MOB4, MOBP, MOCOS, MOCS1, MOCS2, MOCS3, MOGAT1, MOGAT2, MOGAT3, MOGS, MOK,
MON1A, MON1B, MON2, MORC1, MORC2, MORC3, MORC4, MORF4L1, MORF4L2, MORN1, MORN2, MORN3, MORN4, MORN5, MOSMO, MOSPD1, MOSPD2, MOSPD3, MOV10, MOV10L1, MOXD1, MPC1, MPC1L, MPC2, MPDU1,
MPDZ, MPEG1, MPG, MPHOSPH10, MPHOSPH6, MPHOSPH8, MPHOSPH9, MPI, MPIG6B, MPLKIP, MPND, MPO, MPP1, MPP2, MPP3, MPP4, MPPE1, MPPED1, MPPED2, MPRIP, MPST, MPV17, MPV17L, MPV17L2, MPZ,
MPZL1, MPZL2, MPZL3, MRAP2, MRAS, MRC2, MRE11, MRFAP1, MRFAP1L1, MRGBP, MRGPRE, MRGPRF, MRI1, MRM1, MRM2, MRM3, MRNIP, MRO, MROH1, MROH2A, MROH2B, MROH5, MROH6, MROH7, MROH8,
MROH9, MRPL1, MRPL10, MRPL11, MRPL12, MRPL13, MRPL14, MRPL15, MRPL16, MRPL17, MRPL18, MRPL19, MRPL2, MRPL20, MRPL21, MRPL22, MRPL24, MRPL27, MRPL28, MRPL3, MRPL30, MRPL32, MRPL33, MRPL34, MRPL35,
MRPL36, MRPL37, MRPL38, MRPL39, MRPL4, MRPL40, MRPL41, MRPL42, MRPL43, MRPL44, MRPL45, MRPL46, MRPL47, MRPL48, MRPL49, MRPL50, MRPL51, MRPL52, MRPL53, MRPL54, MRPL55, MRPL57, MRPL58, MRPL9, MRPS10,
MRPS11, MRPS12, MRPS14, MRPS15, MRPS16, MRPS17, MRPS18A, MRPS18B, MRPS18C, MRPS2, MRPS21, MRPS22, MRPS23, MRPS24, MRPS25, MRPS26, MRPS27, MRPS28, MRPS30, MRPS31, MRPS33, MRPS34, MRPS35, MRPS5, MRPS6,
MRPS7, MRPS9, MRRF, MRS2, MRTFA, MRTFB, MRTO4, MS4A1, MS4A13, MS4A14, MS4A15, MS4A18, MS4A3, MS4A6A, MS4A6E, MS4A7, MS4A8, MSANTD1, MSANTD2, MSANTD3, MSANTD4, MSC, MSGN1, MSH2, MSH3,
MSH4, MSH5, MSH6, MSI1, MSI2, MSL1, MSL2, MSL3, MSLNL, MSMO1, MSMP, MSN, MSR1, MSRA, MSRB1, MSRB2, MSRB3, MSS51, MST1, MST1R, MSTO1, MSX1, MSX2, MT-ATP6, MT-ATP8,
MT-CO1, MT-CO2, MT-CO3, MT-CYB, MT-ND1, MT-ND2, MT-ND3, MT-ND4, MT-ND4L, MT-ND5, MT-ND6, MT1A, MT1B, MT1E, MT1F, MT1G, MT1H, MT1M, MT1X, MT2A, MT3, MT4, MTA1, MTA2, MTA3,
MTAP, MTARC1, MTARC2, MTBP, MTCH1, MTCH2, MTCL1, MTCL2, MTCL3, MTCP1, MTDH, MTERF1, MTERF2, MTERF3, MTERF4, MTF1, MTF2, MTFMT, MTFP1, MTFR1, MTFR1L, MTFR2, MTG1, MTG2, MTHFD1,
MTHFD1L, MTHFD2, MTHFD2L, MTHFR, MTHFS, MTHFSD, MTIF2, MTIF3, MTLN, MTM1, MTMR1, MTMR10, MTMR11, MTMR12, MTMR14, MTMR2, MTMR3, MTMR4, MTMR6, MTMR7, MTMR8, MTMR9, MTNAP1, MTNR1A, MTNR1B,
MTO1, MTOR, MTPAP, MTPN, MTR, MTRES1, MTREX, MTRF1, MTRF1L, MTRFR, MTRNR2L1, MTRNR2L12, MTRNR2L13, MTRNR2L8, MTRR, MTSS1, MTSS2, MTTP, MTURN, MTUS1, MTUS2, MTX1, MTX2, MTX3, MUC1,
MUC12, MUC13, MUC15, MUC16, MUC17, MUC19, MUC2, MUC22, MUC3A, MUC4, MUC5B, MUC6, MUCL1, MUCL3, MUL1, MUS81, MUSK, MUSTN1, MUTYH, MVB12A, MVB12B, MVD, MVK, MVP, MX1,
MX2, MXD1, MXD3, MXD4, MXI1, MXRA5, MXRA7, MXRA8, MYADM, MYB, MYBBP1A, MYBL1, MYBL2, MYBPC1, MYBPC2, MYBPHL, MYC, MYCBP, MYCBP2, MYCBPAP, MYCL, MYCN, MYCT1, MYD88, MYDGF,
MYEF2, MYF5, MYG1, MYH10, MYH11, MYH14, MYH15, MYH2, MYH6, MYH7B, MYH9, MYL11, MYL12A, MYL12B, MYL2, MYL3, MYL4, MYL5, MYL6, MYL6B, MYL9, MYLIP, MYLK, MYMK, MYMX,
MYNN, MYO10, MYO15A, MYO15B, MYO16, MYO18A, MYO18B, MYO19, MYO1A, MYO1B, MYO1C, MYO1D, MYO1E, MYO1F, MYO1G, MYO1H, MYO3A, MYO3B, MYO5A, MYO5B, MYO5C, MYO6, MYO7A, MYO9A, MYO9B,
MYOCD, MYOCOS, MYOD1, MYOF, MYOM1, MYOM2, MYOM3, MYORG, MYOT, MYOZ1, MYOZ3, MYPOP, MYRF, MYRFL, MYRIP, MYSM1, MYT1, MYT1L, MYZAP, MZB1, MZF1, MZT1, MZT2A, MZT2B, N4BP1,
N4BP2, N4BP2L1, N4BP2L2, N4BP3, NAA10, NAA15, NAA16, NAA20, NAA25, NAA30, NAA35, NAA38, NAA40, NAA50, NAA60, NAA80, NAAA, NAALAD2, NAALADL1, NAALADL2, NAB1, NAB2, NABP1, NABP2, NACA,
NACA2, NACAD, NACC1, NACC2, NADK, NADK2, NADSYN1, NAE1, NAF1, NAGA, NAGK, NAGLU, NAGPA, NAGS, NAIF1, NAIP, NALCN, NALF1, NALF2, NAMPT, NANOG, NANOS1, NANOS3, NANP, NANS,
NAP1L1, NAP1L2, NAP1L3, NAP1L4, NAP1L5, NAPA, NAPB, NAPEPLD, NAPG, NAPRT, NARF, NARS1, NARS2, NASP, NAT1, NAT10, NAT14, NAT16, NAT9, NATD1, NAV1, NAV2, NAV3, NAXD, NAXE,
NBAS, NBDY, NBEA, NBEAL1, NBEAL2, NBL1, NBN, NBPF1, NBPF11, NBPF12, NBPF14, NBPF26, NBPF3, NBR1, NCALD, NCAM1, NCAM2, NCAN, NCAPD2, NCAPD3, NCAPG, NCAPG2, NCAPH, NCAPH2, NCBP1,
NCBP2, NCBP2AS2, NCBP2L, NCBP3, NCCRP1, NCDN, NCEH1, NCF2, NCK1, NCK2, NCKAP1, NCKAP1L, NCKAP5, NCKAP5L, NCKIPSD, NCLN, NCMAP, NCOA1, NCOA2, NCOA3, NCOA4, NCOA5, NCOA6, NCOA7, NCOR1,
NCOR2, NCR3, NCR3LG1, NCS1, NCSTN, NDC1, NDC80, NDE1, NDEL1, NDFIP1, NDFIP2, NDN, NDNF, NDOR1, NDP, NDRG1, NDRG2, NDRG3, NDRG4, NDST1, NDST2, NDST3, NDST4, NDUFA1, NDUFA10,
NDUFA11, NDUFA12, NDUFA13, NDUFA2, NDUFA3, NDUFA5, NDUFA6, NDUFA7, NDUFA8, NDUFA9, NDUFAB1, NDUFAF1, NDUFAF2, NDUFAF3, NDUFAF4, NDUFAF5, NDUFAF6, NDUFAF7, NDUFAF8, NDUFB1, NDUFB10, NDUFB11, NDUFB2, NDUFB3, NDUFB4,
NDUFB5, NDUFB6, NDUFB7, NDUFB8, NDUFB9, NDUFC1, NDUFC2, NDUFC2-KCTD14, NDUFS1, NDUFS2, NDUFS3, NDUFS4, NDUFS5, NDUFS6, NDUFS7, NDUFS8, NDUFV1, NDUFV2, NDUFV3, NEB, NEBL, NECAB1, NECAB2, NECAB3, NECAP1,
NECAP2, NECTIN1, NECTIN2, NECTIN3, NECTIN4, NEDD1, NEDD4, NEDD4L, NEDD8, NEDD8-MDP1, NEDD9, NEFH, NEFL, NEFM, NEGR1, NEIL1, NEIL2, NEIL3, NEK1, NEK10, NEK11, NEK2, NEK3, NEK4, NEK5,
NEK7, NEK8, NEK9, NELFA, NELFB, NELFCD, NELFE, NELL1, NELL2, NEMF, NEMP1, NEMP2, NENF, NEO1, NES, NET1, NETO1, NETO2, NEU1, NEU2, NEU3, NEURL1, NEURL1B, NEURL2, NEURL3,
NEURL4, NEUROD1, NEUROD2, NEUROD4, NEUROD6, NEUROG1, NEUROG2, NEUROG3, NEXN, NF1, NF2, NFASC, NFAT5, NFATC1, NFATC2, NFATC2IP, NFATC3, NFATC4, NFE2, NFE2L1, NFE2L2, NFE2L3, NFIA, NFIB, NFIC,
NFIL3, NFIX, NFKB1, NFKB2, NFKBIA, NFKBIB, NFKBID, NFKBIE, NFKBIL1, NFKBIZ, NFRKB, NFS1, NFU1, NFX1, NFXL1, NFYA, NFYB, NFYC, NGB, NGDN, NGEF, NGF, NGFR, NGLY1, NGRN,
NHEJ1, NHERF1, NHERF2, NHLH1, NHLH2, NHLRC1, NHLRC2, NHLRC3, NHLRC4, NHP2, NHS, NHSL1, NHSL2, NHSL3, NIBAN1, NIBAN2, NIBAN3, NICN1, NICOL1, NID1, NID2, NIF3L1, NIFK, NIM1K, NIN,
NINJ1, NINL, NIP7, NIPA1, NIPA2, NIPAL1, NIPAL2, NIPAL3, NIPAL4, NIPBL, NIPSNAP1, NIPSNAP2, NIPSNAP3A, NIPSNAP3B, NISCH, NIT1, NIT2, NKAIN1, NKAIN2, NKAIN3, NKAIN4, NKAP, NKAPD1, NKD1, NKD2,
NKIRAS1, NKIRAS2, NKPD1, NKRF, NKTR, NKX1-1, NKX1-2, NKX2-1, NKX2-2, NKX2-3, NKX2-4, NKX2-5, NKX2-6, NKX2-8, NKX3-1, NKX3-2, NKX6-1, NKX6-2, NLE1, NLGN1, NLGN2, NLGN3, NLGN4X, NLGN4Y, NLK,
NLN, NLRC4, NLRC5, NLRP1, NLRP12, NLRP14, NLRP2, NLRP2B, NLRP6, NLRP7, NLRX1, NMB, NMBR, NMD3, NME1, NME2, NME3, NME4, NME5, NME6, NME7, NME8, NME9, NMI, NMNAT1,
NMNAT2, NMNAT3, NMRAL1, NMRK1, NMRK2, NMT1, NMT2, NMU, NMUR1, NNAT, NNMT, NNT, NOA1, NOAZFP, NOB1, NOBOX, NOC2L, NOC3L, NOC4L, NOCT, NOD1, NOD2, NODAL, NOG, NOL10,
NOL11, NOL12, NOL3, NOL4, NOL4L, NOL6, NOL7, NOL8, NOL9, NOLC1, NOM1, NONO, NOP10, NOP14, NOP16, NOP2, NOP53, NOP56, NOP58, NOP9, NOPCHAP1, NOS1, NOS1AP, NOS3, NOSIP,
NOSTRIN, NOTCH1, NOTCH2, NOTCH3, NOTCH4, NOTO, NOTUM, NOVA1, NOVA2, NOX4, NOX5, NOXA1, NOXO1, NOXRED1, NPAP1, NPAS1, NPAS2, NPAS3, NPAS4, NPAT, NPC1, NPC2, NPDC1, NPEPL1, NPEPPS,
NPFF, NPFFR1, NPFFR2, NPHP1, NPHP3, NPHP4, NPHS1, NPHS2, NPIPB2, NPIPB8, NPL, NPLOC4, NPM1, NPM2, NPM3, NPNT, NPPB, NPPC, NPR1, NPR2, NPR3, NPRL2, NPRL3, NPSR1, NPTN,
NPTX1, NPTX2, NPTXR, NPVF, NPW, NPY, NPY1R, NPY2R, NPY5R, NQO1, NQO2, NR0B1, NR0B2, NR1D1, NR1D2, NR1H2, NR1H3, NR1H4, NR1I3, NR2C1, NR2C2, NR2C2AP, NR2E1, NR2E3, NR2F1,
NR2F2, NR2F6, NR3C1, NR3C2, NR4A1, NR4A2, NR4A3, NR5A1, NR6A1, NRAP, NRARP, NRAS, NRBF2, NRBP1, NRBP2, NRCAM, NRDC, NRDE2, NREP, NRF1, NRG1, NRG2, NRG3, NRG4, NRGN,
NRIP1, NRIP3, NRK, NRL, NRM, NRN1, NRN1L, NRP1, NRP2, NRROS, NRSN1, NRSN2, NRXN1, NRXN2, NRXN3, NSA2, NSD1, NSD2, NSD3, NSDHL, NSFL1C, NSG1, NSG2, NSL1, NSMAF,
NSMCE1, NSMCE2, NSMCE3, NSMCE4A, NSMF, NSRP1, NSUN2, NSUN3, NSUN4, NSUN5, NSUN6, NSUN7, NT5C, NT5C1A, NT5C1B, NT5C2, NT5C3A, NT5C3B, NT5DC1, NT5DC2, NT5DC3, NT5DC4, NT5E, NT5M, NTAN1,
NTAQ1, NTF3, NTHL1, NTM, NTMT1, NTMT2, NTN1, NTN3, NTN4, NTN5, NTNG1, NTNG2, NTPCR, NTRK1, NTRK2, NTRK3, NTS, NTSR1, NTSR2, NUAK1, NUAK2, NUB1, NUBP1, NUBP2, NUBPL,
NUCB1, NUCB2, NUCKS1, NUCLEOLIN, NUDC, NUDCD1, NUDCD2, NUDCD3, NUDT1, NUDT11, NUDT12, NUDT13, NUDT15, NUDT16, NUDT16L1, NUDT17, NUDT18, NUDT19, NUDT2, NUDT21, NUDT22, NUDT3, NUDT4, NUDT4B, NUDT5,
NUDT6, NUDT7, NUDT8, NUDT9, NUF2, NUFIP1, NUFIP2, NUGGC, NUMA1, NUMB, NUMBL, NUP107, NUP133, NUP153, NUP155, NUP160, NUP188, NUP205, NUP210, NUP210L, NUP214, NUP35, NUP37, NUP42, NUP43,
NUP50, NUP54, NUP58, NUP62, NUP62CL, NUP85, NUP88, NUP93, NUP98, NUPR1, NUS1, NUSAP1, NUTF2, NUTM1, NVL, NWD2, NXF1, NXN, NXNL2, NXPE1, NXPE3, NXPE4, NXPH1, NXPH2, NXPH3,
NXPH4, NXT1, NXT2, NYAP1, NYNRIN, OAF, OARD1, OAS1, OAS3, OAT, OAZ1, OAZ2, OAZ3, OBI1, OBSCN, OBSCN-AS1, OBSL1, OCA2, OCC1, OCEL1, OCIAD1, OCIAD2, OCLN, OCM, OCRL,
OCSTAMP, ODAD1, ODAD2, ODAD3, ODAD4, ODAPH, ODC1, ODF1, ODF2, ODF2L, ODR4, OFCC1, OFD1, OGA, OGDH, OGDHL, OGFOD1, OGFOD2, OGFOD3, OGFR, OGFRL1, OGG1, OGT, OIP5, OLA1,
OLAH, OLFM1, OLFM2, OLFM3, OLFML1, OLFML2A, OLFML2B, OLFML3, OLIG1, OLIG2, OLIG3, OLR1, OMA1, OMG, OMP, ONECUT1, ONECUT2, ONECUT3, OOEP, OOSP2, OOSP3, OPA1, OPA3, OPALIN, OPCML,
OPHN1, OPLAH, OPN3, OPN4, OPN5, OPRD1, OPRK1, OPRL1, OPRM1, OPTC, OPTN, OR10AD1, OR10AG1, OR10D3, OR10G2, OR10J3, OR10W1, OR10Z1, OR11A1, OR13A1, OR13C2, OR13C5, OR13C9, OR14A16, OR14C36,
OR1B1, OR1E1, OR1E2, OR1G1, OR1J4, OR1K1, OR1L6, OR1N2, OR1S1, OR2AT4, OR2B6, OR2C3, OR2G3, OR2H2, OR2M2, OR2M4, OR2M7, OR2T33, OR2T6, OR2V1, OR2V2, OR2Z1, OR3A1, OR3A2, OR3A3,
OR4C46, OR4D1, OR4K2, OR4S1, OR51B5, OR51D1, OR51E1, OR51E2, OR51F2, OR51H1, OR51M1, OR51Q1, OR52E5, OR52K1, OR52N1, OR52N5, OR56A3, OR56A4, OR5A2, OR5AN1, OR5AS1, OR5B2, OR5B21, OR5D18, OR5F1,
OR5H1, OR5K1, OR5K2, OR5M9, OR5V1, OR6A2, OR6C74, OR6K2, OR6K6, OR6N1, OR6N2, OR6X1, OR7A10, OR8A1, OR9G1, ORAI1, ORAI2, ORAI3, ORC1, ORC2, ORC3, ORC4, ORC5, ORC6, ORMDL1,
ORMDL2, ORMDL3, OS9, OSBP, OSBP2, OSBPL10, OSBPL11, OSBPL1A, OSBPL2, OSBPL3, OSBPL5, OSBPL6, OSBPL7, OSBPL8, OSBPL9, OSCAR, OSCP1, OSER1, OSGEP, OSGEPL1, OSGIN2, OSM, OSMR, OSR1, OSR2,
OST4, OSTC, OSTF1, OSTM1, OTOA, OTOG, OTOGL, OTOP1, OTOP2, OTOP3, OTP, OTUB1, OTUB2, OTUD1, OTUD3, OTUD4, OTUD5, OTUD6A, OTUD6B, OTUD7A, OTUD7B, OTULIN, OTULINL, OTX1, OTX2,
OVCA2, OVCH1, OVOL1, OVOL2, OXA1L, OXCT1, OXGR1, OXLD1, OXNAD1, OXR1, OXSM, OXSR1, OXT, OXTR, P2RX1, P2RX2, P2RX3, P2RX4, P2RX5, P2RX6, P2RY1, P2RY12, P2RY14, P2RY2, P2RY6,
P3H1, P3H2, P3H3, P3H4, P3R3URF, P3R3URF-PIK3R3, P4HA1, P4HA2, P4HA3, P4HB, P4HTM, PA2G4, PAAF1, PAAT, PABIR1, PABIR2, PABIR3, PABPC1, PABPC1L, PABPC3, PABPC4, PABPC4L, PABPC5, PABPN1, PACC1,
PACRG, PACRGL, PACS1, PACS2, PACSIN1, PACSIN2, PACSIN3, PADI1, PADI2, PADI4, PADI6, PAEP, PAF1, PAFAH1B1, PAFAH1B2, PAFAH1B3, PAFAH2, PAG1, PAGE1, PAGR1, PAH, PAICS, PAIP1, PAIP2, PAIP2B,
PAK1, PAK1IP1, PAK2, PAK3, PAK4, PAK5, PAK6, PALB2, PALD1, PALLD, PALM, PALM2AKAP2, PALM3, PALMD, PALS1, PALS2, PAM, PAM16, PAMR1, PAN2, PAN3, PANK1, PANK2, PANK3, PANK4,
PANO1, PANX1, PANX2, PANX3, PAOX, PAPLN, PAPOLA, PAPOLB, PAPOLG, PAPPA, PAPPA2, PAPSS1, PAPSS2, PAQR3, PAQR4, PAQR5, PAQR6, PAQR8, PAQR9, PARD3, PARD3B, PARD6A, PARD6B, PARD6G, PARG,
PARK7, PARL, PARM1, PARN, PARP1, PARP10, PARP11, PARP12, PARP14, PARP15, PARP16, PARP2, PARP3, PARP4, PARP6, PARP8, PARP9, PARPBP, PARS2, PARVA, PARVB, PARVG, PASK, PATJ, PATL1,
PATL2, PATZ1, PAWR, PAX1, PAX2, PAX3, PAX4, PAX5, PAX6, PAX7, PAX8, PAX9, PAXBP1, PAXIP1, PAXX, PBDC1, PBK, PBLD, PBRM1, PBX1, PBX2, PBX3, PBX4, PBXIP1, PC,
PCARE, PCBD1, PCBD2, PCBP1, PCBP2, PCBP3, PCBP4, PCCA, PCCB, PCDH1, PCDH10, PCDH12, PCDH15, PCDH17, PCDH18, PCDH19, PCDH7, PCDH8, PCDH9, PCDHA1, PCDHA10, PCDHA11, PCDHA12, PCDHA13, PCDHA2,
PCDHA3, PCDHA4, PCDHA6, PCDHA7, PCDHA8, PCDHAC1, PCDHAC2, PCDHB1, PCDHB10, PCDHB11, PCDHB13, PCDHB15, PCDHB2, PCDHB3, PCDHB4, PCDHB5, PCDHGA1, PCDHGA11, PCDHGA12, PCDHGA2, PCDHGA3, PCDHGA5, PCDHGA6, PCDHGA7, PCDHGA8,
PCDHGA9, PCDHGB1, PCDHGB3, PCDHGB4, PCDHGB5, PCDHGB6, PCDHGB7, PCDHGC3, PCDHGC4, PCDHGC5, PCED1A, PCED1B, PCF11, PCGF1, PCGF2, PCGF3, PCGF5, PCGF6, PCID2, PCIF1, PCK2, PCLAF, PCLO, PCM1, PCMT1,
PCMTD1, PCMTD2, PCNA, PCNP, PCNT, PCNX1, PCNX2, PCNX3, PCNX4, PCOLCE, PCOLCE2, PCP4, PCP4L1, PCSK1, PCSK2, PCSK4, PCSK5, PCSK6, PCSK7, PCSK9, PCTP, PCYOX1, PCYOX1L, PCYT1A, PCYT1B,
PCYT2, PDAP1, PDC, PDCD1, PDCD10, PDCD11, PDCD1LG2, PDCD2, PDCD2L, PDCD4, PDCD5, PDCD6, PDCD6IP, PDCD7, PDCL, PDCL2, PDCL3, PDE10A, PDE11A, PDE12, PDE1A, PDE1B, PDE1C, PDE2A, PDE3A,
PDE3B, PDE4A, PDE4B, PDE4C, PDE4D, PDE5A, PDE6A, PDE6B, PDE6D, PDE6G, PDE7A, PDE7B, PDE8A, PDE8B, PDE9A, PDF, PDGFA, PDGFB, PDGFC, PDGFD, PDGFRA, PDGFRB, PDHA1, PDHA2, PDHB,
PDHX, PDIA2, PDIA3, PDIA4, PDIA5, PDIA6, PDIK1L, PDK1, PDK2, PDK3, PDK4, PDLIM1, PDLIM2, PDLIM3, PDLIM4, PDLIM5, PDLIM7, PDP1, PDP2, PDPK1, PDPN, PDPR, PDRG1, PDS5A, PDS5B,
PDSS1, PDSS2, PDX1, PDXDC1, PDXK, PDXP, PDYN, PDZD11, PDZD2, PDZD4, PDZD7, PDZD8, PDZD9, PDZK1IP1, PDZRN3, PDZRN4, PEA15, PEAK1, PEAK3, PEAR1, PEBP1, PEBP4, PECAM1, PECR, PEDS1,
PEDS1-UBE2V1, PEF1, PEG10, PEG3, PELI1, PELI2, PELI3, PELO, PELP1, PEMT, PENK, PEPD, PER1, PER2, PER3, PERP, PES1, PET100, PET117, PEX1, PEX10, PEX11A, PEX11B, PEX11G, PEX12,
PEX13, PEX14, PEX16, PEX19, PEX2, PEX26, PEX3, PEX39, PEX5, PEX5L, PEX6, PEX7, PF4V1, PFAS, PFDN1, PFDN2, PFDN4, PFDN5, PFDN6, PFKFB1, PFKFB2, PFKFB3, PFKFB4, PFKL, PFKM,
PFKP, PFN1, PFN2, PFN3, PFN4, PGA3, PGA5, PGAM1, PGAM2, PGAM4, PGAM5, PGAP1, PGAP2, PGAP3, PGAP4, PGAP6, PGBD1, PGBD2, PGBD3, PGBD4, PGBD5, PGCKA1, PGD, PGF, PGGHG
